Organism: Homo sapiens
Source: ChEA3 tissue library, hematopoietic
Content: genes co-expressed with the factor in samples of this tissue

Co-expressed genes (300):
PHYHIPL, MARCHF11, MAB21L1, STMN2, PHOX2A, CNTFR, FAM163B, HAND2, RGS5, SCRT2, NRCAM, HRH3, TRIM67, MYCN, NEFL, TH, SLC18A3, TAGLN3, ELAVL4, TFAP2B, CPLX2, CH17-140K24.5, SNAP91, SHC3, L1CAM,
INA, PRPH, TLX2, MAB21L2, DDC, PHF21B, NEFM, CHGA, MAP2, TBX3, INSM2, VIP, FAM167A, NSG2, ADAMTS19, GAP43, CDK5R2, PCDHA8, NMNAT2, GNAO1, CELF3, SCG2, HOXC5, CLVS2, LGR5,
GRIA2, ST8SIA2, TPBGL, XKR7, FABP6, PHOX2B, CHST8, MEX3A, KIF5C, PLPPR5, PCDHB6, SYNPO2, SRRM3, ADAMTS9, SYN2, IGSF9B, DPYSL4, VGF, GPR50, TUB, UNC5B, LRRTM1, PCDHB4, CHRM2, SLITRK6,
TBX2, ODAM, RIMBP2, FAIM2, PRSS12, INSRR, HOXD3, HOXD9, AC009336.19, SCGN, RIMS4, DQX1, HOXC8, NACAD, NKAIN1, PDZD4, DOK4, SNAP25, SFRP1, PCDHA12, CACNG7, HOXD4, RTL5, CNTN2, CEND1,
HOXC4, SCRT1, PTN, RP11-415I12.2, KIF21A, AC009014.3, GAL3ST3, MTUS1, ANK2, SLC6A15, UCHL1, RBFOX2, KIF26B, PCDHA11, ASCL1, TCEAL7, CHRNB2, FEV, PLPPR4, ATP1A3, KCNC1, KLHL13, TUBB2B, MLLT11, RP11-656G20.1,
GRIN1, JPH4, IGFBPL1, C14orf132, CBLN1, CCND1, PFN2, MAP1B, ADAM23, UNC5C, CRMP1, VAX2, TWIST1, OLFM2, OR5AO1P, LRRC4B, CRABP2, B4GALNT1, EML5, HOXD8, PDIA2, NES, TMEM198, RET, PCDHA2,
TMEM151B, FAM222A, TBX20, KIAA0408, SYT4, RASL11B, ACTL6B, RAI2, MACROH2A2, PCDHAC2, DPT, KCNJ8, SCG5, GPRIN1, MARK1, DKK1, HR, POPDC3, DCX, CACNG4, GATA3, ISL1, TRIO, COL22A1, CNTN1,
UNC5A, DGKI, PRSS3, PCDHGC4, CSRNP3, ABCD2, GULP1, PTPRN, GREM1, PCDHGC3, RP11-359E7.3, SCARF2, CAMSAP2, HCN2, SEZ6L2, ELAVL3, DCHS1, CDH24, TRIL, IL13RA2, ESRRG, ATP2B3, KCNQ2, EDNRA, NCS1,
XPR1, TEAD1, NCAM1, TCAF1, RP3-403A15.5, CPE, RNF112, DAB2IP, SMAD9, PCDHB10, IGFBP5, ZNF536, CEP44, KIF26A, FERMT2, ALCAM, B4GALNT4, MSANTD3-TMEFF1, PCDHA14, SPATS1, ARHGEF25, RGS4, BCHE, GNG4, KCTD16,
KIF3C, TUBB3, TAFA5, VANGL2, CAMKV, CHRNA3, NPY2R, CCDC3, C1QL4, NYAP1, FDCSP, FAM163A, GAL, CCDC89, MTCL3, KRTAP5-2, RP11-703I16.2, ANTXR1, RTN1, TMEM178B, WI2-2221J1.1, MYO1B, ADGRL1, MXRA7, GDAP1L1,
RBP1, SYT1, TBX22, GALNT13, DBN1, RP11-834C11.12, STOX2, ABCA3, SCG3, DDR2, DPYSL5, PRIMA1, TRAM1L1, RP11-746P2.3, PTMS, PCDHA1, AC023274.6, HEY1, HPCAL4, RAB3A, ADAM22, TTBK1, HSPA12A, SLC7A2, GFRA2,
CTXN2, SEMA6D, PRELID1P2, TMEM108, CXXC4, SHISA3, ENPP2, KCTD12, YWHAQ, SEZ6L, SOX11, OGDHL, HMGCLL1, SPRY4, RP11-178C3.8, PGAP1, ENAH, NETO2, MAP6, EEF1A2, CADM1, ZNF423, ELOVL4, NSG1, ENO1P2

Transcription factor: HMX1 (H6 family homeobox 1)
